Organism: Homo sapiens
Source: Harmonizome dataset COSMIC Cell Line Gene Mutation Profiles
Set type: cell line
Association: gene-cell line associations by mutation of gene in cell line
Measurement: gene mutation by data aggregation

Genes (419):
ABCC6, ACACA, ACLY, ADAMTS20, ADAMTS5, ADAMTSL2, ADGB, ADGRA3, AFG2A, AHNAK2, ALPK1, AMPD3, ANKDD1A, ANKRD20A4P, ANKRD24, ANKRD27, ANKRD28, ANO5, AP5Z1, APBA1, APC, APOBEC1, ARHGEF1, ARHGEF12, ARHGEF5,
ARHGEF7, ATF5, ATG16L2, ATM, ATP6V0A2, BATF2, BAZ2B, BMP6, BOD1L1, BST2, BTBD7, BTD, C1QTNF6, C6, CABIN1, CADM1, CAPN12, CASQ1, CATSPERT, CBLB, CCDC77, CCDC89, CCN2, CCN5, CCNB2,
CD47, CD83, CDK11B, CDKL5, CEP112, CHD9, CHL1, CHRD, CHRNA6, CMTM5, CMYA5, CNBD1, CNGB3, CNTNAP3B, COL22A1, COL9A1, COLEC12, CPEB4, CPNE7, CREB3L4, CRLS1, CUBN, CYB561, CYP2D6, CYP3A5,
CYP4F22, DCAKD, DDX60L, DIP2B, DKKL1, DLC1, DNAH1, DNAH14, DPP9, DPYSL2, DSCAML1, DSP, DYNC1LI1, EBF1, EHD1, EIF2S1, ELFN1, ERGIC2, ERI2, ERP44, F2, FAM187A, FAM234A, FCGBP, FCRL5,
FER1L6, FLG, FLG2, FLI1, FLNC, FREM3, FRG1BP, FRMD4A, FSCB, FXYD5, GALNT18, GALR2, GATAD1, GCDH, GFPT2, GGN, GH1, GNB2, GPR137, GPR37, GPR4, GRIA2, GRK3, GRK6, GRM1,
GRXCR1, GTF2H5, GUK1, H2BC1, HAVCR2, HECTD1, HEG1, HLCS, HMCN1, HMOX1, HPD, HSP90AA1, HTR3D, HYDIN, ICE1, IFNA1, IFNL2, IFT122, INF2, IRGQ, ITGB2, ITIH1, ITPKB, KALRN, KCNA4,
KCNAB1, KCNB1, KCNK6, KCNV2, KIAA1671, KIR2DS4, KLK5, KMT2A, KMT2C, KMT2E, KRT8P11, KRTAP10-12, KRTAP10-3, KRTAP10-4, KRTAP26-1, LAMA1, LCA5, LEMD2, LGALS13, LOC81691, LOXHD1, LRRC25, LRRN2, MAP1B, MAP2K4,
MAPKAPK5, MAS1L, MAST1, MECP2, MED29, MED7, MPHOSPH8, MROH2B, MRTFB, MS4A2, MTMR4, MUC12, MUC16, MUC2, MUC4, MVB12A, MYBPC3, MYC, MYH9, MYO16, MYO18B, MYO5A, MYORG, MYT1L, NAA25,
NAALAD2, NAPG, NBPF10, NCAM2, NCCRP1, NCKAP5L, NCOA5, NCR2, NIPBL, NLRC3, NLRC4, NLRP13, NMUR2, NOTCH4, NRXN3, NTRK2, NUAK1, NWD1, OBSCN, OR10G9, OR2AK2, OR2M2, OR2T12, OR4C46, OR4K15,
OR4N4, OR51B5, OR51I2, OR52R1, OR5AP2, OR5T2, OR6M1, OSMR, PAN3, PANK3, PCDH11Y, PCDHA1, PCDHB11, PCDHB12, PCDHB16, PCDHB8, PCDHGA7, PCDHGB2, PDCD11, PDCD7, PEX6, PHC3, PIK3CA, PLA2G4A, PLCB4,
PLEKHA8, PLEKHG3, PLEKHO2, PLOD2, PLXNA4, PMS2, PNLIP, POLR3C, PON1, POT1, POTEG, PPAN, PPAN-P2RY11, PPFIA4, PPIP5K2, PPM1H, PPP1R42, PPP3CA, PRCP, PRKCB, PRR14, PRSS54, PRSS57, PRTFDC1, PSG6,
PSG8, PTGES2, PTGR2, PTPN3, PWWP2B, PYCR1, PYHIN1, QRICH2, RADIL, RB1, RBBP6, RBM15, RBSN, RCL1, RECQL4, RERE, RFC1, RFTN2, RHCG, RIC8B, RIF1, RMND5A, ROCK2, ROR2, ROS1,
RP1L1, RPL3, RSF1, RTBDN, RTL4, RTL5, RTTN, RYR1, RYR2, RYR3, SCFD2, SCIN, SCN1A, SCN4A, SCN5A, SCRIB, SEMA4F, SFT2D2, SFTPB, SH3RF1, SHARPIN, SIGLEC12, SIGLEC8, SLC17A3, SLC22A11,
SLC26A6, SLC29A4, SLC39A4, SLFN13, SLIT3, SMAP1, SMARCAD1, SMPD4, SNRNP200, SP3, SPN, SRGAP2, SRGN, ST6GALNAC2, ST8SIA4, STON1, STON1-GTF2A1L, SUPT5H, SYNE1, TAF1, TAF15, TAS2R30, TEAD4, TEKT4, TENM2,
TGM6, THSD1, THYN1, TIAM2, TIE1, TLR7, TMEM147, TMEM200B, TMEM92, TNFRSF25, TOP3B, TP53, TPM2, TPR, TPTE, TREH, TRIM50, TRPC3, TRPM2, TRPM3, TRPV5, TRRAP, TTLL4, TTLL8, TTN,
TULP4, USP29, USP32, USP51, VIM, VIP, VRK1, VRTN, WDFY3, WDR62, WNT3A, WRN, WWC2, XKR4, XYLT2, YIPF3, ZBTB40, ZC3H13, ZEB1, ZEB2, ZFHX4, ZNF236, ZNF268, ZNF318, ZNF358,
ZNF397, ZNF417, ZNF479, ZNF510, ZNF541, ZNF551, ZNF574, ZNF646, ZNF655, ZNF658, ZNF677, ZNF681, ZNF716, ZNF776, ZNF844, ZNF91, ZNF99, ZNG1C, ZSWIM1

Gene set: NCI-H69
Human Caucasian lung small cell carcinoma cell line. (BRENDA Tissue and Enzyme Source Ontology, BTO_0003022)
